Organism: Homo sapiens
Source: Human Phenotype Ontology gene annotations

Genes with this phenotype in their diseases (1):
- NEDD4L (NEDD4 like E3 ubiquitin protein ligase): periventricular nodular heterotopia 7 (OMIM:617201, 1/7)

Phenotype: 1-4 toe syndactyly
Syndactyly with fusion of toes one to four.
Identifier: HP:0010712
Synonyms: Webbed first through fourth toes
Parent terms: is a Toe syndactyly
